Compound: PMID24900538C2c
Species: Homo sapiens
Database: Probes & Drugs

Targets (18):
- ABL1 (ABL proto-oncogene 1, non-receptor tyrosine kinase): inhibitor; biochemical pActivity 8.92
- ALK (ALK receptor tyrosine kinase): biochemical pActivity 7.47
- BTK (Bruton tyrosine kinase): inhibitor; biochemical pActivity 8.46
- FGFR1 (fibroblast growth factor receptor 1): inhibitor; biochemical pActivity 8.06
- FGR (FGR proto-oncogene, Src family tyrosine kinase): inhibitor; biochemical pActivity 8.66
- FLT3 (fms related receptor tyrosine kinase 3): inhibitor; biochemical pActivity 8.68
- FLT4 (fms related receptor tyrosine kinase 4): biochemical pActivity 7.19
- ITK (IL2 inducible T cell kinase): biochemical pActivity 7.14
- JAK2 (Janus kinase 2): biochemical pActivity 7.17
- MAP3K9 (mitogen-activated protein kinase kinase kinase 9): biochemical pActivity 7.35
- MAPK14 (mitogen-activated protein kinase 14): biochemical pActivity 7.87
- NTRK1 (neurotrophic receptor tyrosine kinase 1): inhibitor; biochemical pActivity 8.85; cellular pActivity 8.52
- PHKG2 (phosphorylase kinase catalytic subunit gamma 2): inhibitor; biochemical pActivity 8.21
- PTK2 (protein tyrosine kinase 2): biochemical pActivity 7.76
- SIK1 (salt inducible kinase 1): inhibitor; biochemical pActivity 8.26
- SRC (SRC proto-oncogene, non-receptor tyrosine kinase): biochemical pActivity 7.74
- TSSK2 (testis specific serine kinase 2): inhibitor; biochemical pActivity 7.51
- WNK3 (WNK lysine deficient protein kinase 3): inhibitor; biochemical pActivity 7.0
